# ZNF547 (zinc finger protein 547)

Organism: Homo sapiens
Source: ChEA3 tissue library, prostate
Content: genes co-expressed with the factor in samples of this tissue

Co-expressed genes (300):
RP11-40H20.5, ADGRF5P1, CT55, RPL34P1, EEF1GP7, TPI1P1, COX16, RP11-26H16.1, TTC9B, CAPN11, RP11-163G10.4, RPL23AP19, NDUFB4P8, MYBPHL, KNCN, RP11-345P4.11, GLRA2, RP11-223J15.2, RP1-159A19.3, RP5-891H21.5, RPL15P1, TLR12P, SNRPFP2, RP11-216N21.2, RP11-54O7.10,
RP4-700A9.1, GUCA2A, RP4-609E1.2, RP11-456J20.1, NBPF6, TMEM82, RP4-714D9.4, DAD1, CROCCP1, PSAT1P3, PLA2G12AP1, AADACL4, ATP23, RPL7P7, POU3F1, HSD17B7P2, RP11-429P3.2, AP001052.1, C1GALT1C1, HSFY1, SCB-64M4.1, CATSPER4, RP11-422P24.9, CLEC4C, RPS26P31,
SAMD7, NT5C1A, LRRC37A12P, DNAJC19P7, TRAPPC2B, AC243945.1, ARL5AP3, RP11-305E17.4, CRIPTO3, RP11-76N22.1, NANP, TMEM126B, AMY2A, MTND2P29, RP4-603I14.3, ZNF823, CYLC2, RP11-404P21.8, HSPB9, GAPDHP74, SNRPB2, RMND1, RP13-15M17.1, ZNF781, SPATA32,
APOO, RP13-279N23.2, RP11-82H13.2, PSMD10, SPCS2P4, RP11-91A18.1, RP4-758J24.4, GAPDHP27, POLR2F, RP3-423B22.5, RP11-414C16.1, PRXL2B, RP11-927P21.9, USP9YP4, RP11-496D1.2, RP11-386I14.2, AC004158.1, ESPNP, AL357140.1, RASGRF1, AC138035.3, PSG5, HMGB3P10, ANAPC10P1, IGBP1,
BRI3P1, CFL1P3, NDUFC2, RP4-533D7.3, CCNB1IP1P1, RP11-157D18.2, ACAP3, CCDC172, HTR6, FANK1, IFT52, RBMX2P3, TMEM126A, CROCCP4, ZNF627, RP11-872D17.8, RP11-96L14.7, MEAF6, TTC9C, RP11-431K24.2, SDHAF2, NGF, RP11-342M1.7, GTF2IRD2P1, TTC4,
ADGRL4, CARM1LP, MED11, AL355480.3, CFAP418, RP1-130L23.1, EIF3I, ZNF354A, HSPE1P10, RP11-486A14.1, PET100, RINT1, PSORS1C1, RP11-475E11.9, RP4-657E11.10, PSMA1, PIN4, SYS1, NGDN, TP53RK, CDK11B, HSPE1P27, RP5-882O7.1, TAF11, RP5-1115A15.2,
STARD6, TM2D2, RPL23AP85, TSR2, PSMB1, FAM32A, DNAJC11, CSTF1, LDHC, RPL36A, PRKAG1, FSHR, ATG4A, HMGN2P15, RPS10P5, ENY2, ARMCX6, ZNF211, RP11-430L17.1, SDF4, HDAC1, VDAC2P3, FTLP10, DVL1, B3GALT6,
RP11-496H15.2, SLC25A6P3, NEDD8, RP5-882O7.4, RP11-310N16.1, CHIAP3, MARCKSL1, ATP6V1D, TMEM69, TARM1, CHCHD1, RP11-184I16.3, TAS1R1, BCAS2, CDC26, LSM1, PKMP1, RPS26P47, TIE1, UNC45B, CLP1, MANEAL, C8orf74, YTHDF2, MSH4,
MYPN, GJA4, PBDC1, CLEC17A, KLHL17, TRMT112, RPF1, NIFK, UQCC4, PGBP, SEPTIN14P19, NENFP1, CELA3B, BTBD6P1, NBPF4, PIR, OR8S1, INTS11, UOX, SLC35E4, EOLA2, CELA3A, CDCP2, VCF2, RAET1E,
CTD-3105H18.18, AAR2, TSG101, OXCT2P1, SSR4, ERI3, MCTS1, MRPL27, EPS8L3, PHKA1, OLA1, AC093826.1, SIRAL1, BCAP31, FUNDC2, TRAPPC4, TMEM9B, MED19, UBE2J2, TALDO1, TRAPPC3, UROD, SLC35B1, MTERF3, COMMD9,
GRM1, HES4, ZNF18, RP4-654C18.1, RPL39, RP11-330C7.3, CHMP2A, FAAH, AC073476.1, RPUSD2, NOP16, RHOC, NDUFA1, SRR, AC019109.1, RPS26P6, GABRD, RP11-1021N1.1, MTHFS, RPL22, MRPS17, COQ5, ELAVL4, PPA1, CTC-543D15.1,
CDPF1, DAXX, FAU, TRIAP1, MORF4L2, MTND2P28, PSMD13, LACTB, RP11-487E1.2, PRF1, ZNF304, OVGP1, ZNF416, UBE2L3, ZNF184, RP1-224A6.8, AK6, SLC25A14, ZNHIT6, RPL7P8, VAMP7, DYNLT3, SNRPD3, RP11-201O14.2, GEMIN8P4
